# protein complex oligomerization

Organism: Candidozyma auris
Source: Gene Ontology annotations
Aspect: biological process
Evidence codes: IEA electronic annotation

The process of creating protein oligomers, compounds composed of a small number, usually between three and ten, of component monomers; protein oligomers may be composed of different or identical monomers. Oligomers may be formed by the polymerization of a number of monomers or the depolymerization of a large protein polymer.

Genes annotated directly (2):
- B9J08_001652: acts upstream of or within, IEA
- CJI97_001658: acts upstream of or within, IEA

Identifier: GO:0051259
Synonyms: protein oligomer assembly; protein oligomer formation; protein oligomerization
Parent terms: is a protein-containing complex assembly
